# GCUCCGA

Organism: Gallus gallus
Source: miEAA, miRBase Seed family mature

microRNAs (1):
gga-miR-6567-5p
